APOD (Homo sapiens): relations recorded in curated interaction databases

APOD interacts with A2M (IntAct) [PMID 17174955]; ACTB (IntAct) [PMID 17174955]; AGR2 (BioGRID) [PMID 31436131]; AIG1 (IntAct/BioGRID) [PMID 32296183]; ALCAM (IntAct/BioGRID) [PMID 28514442, 33961781]; ALPP (IntAct) [PMID 17174955]; APH1A (IntAct/BioGRID) [PMID 32296183]; APLP2 (BioGRID) [PMID 33961781]; APOA1 (BioGRID) [PMID 3104518]; APOA2 (BioGRID/HPRD) [PMID 3104518, 7918467]; AQP9 (IntAct/BioGRID) [PMID 32296183]; ARAF (BioGRID) [PMID 33961781]; ARHGAP36 (IntAct/BioGRID) [PMID 28514442, 33961781]; ARHGAP42 (IntAct/BioGRID) [PMID 32203420]; ARL8B (IntAct) [PMID 17174955]; ASAH1 (IntAct) [PMID 17174955]; ATF6 (IntAct/BioGRID) [PMID 25609649]; ATP2B2 (IntAct/BioGRID) [PMID 28514442, 33961781]; ATP5F1A (IntAct) [PMID 17174955]; ATP5F1B (IntAct) [PMID 17174955]; ATP6V0B (IntAct/BioGRID) [PMID 32296183]; ATP6V0D1 (IntAct) [PMID 17174955]; ATP6V0E1 (IntAct/BioGRID) [PMID 32296183]; ATP6V1A (IntAct) [PMID 17174955]; ATP6V1B2 (IntAct) [PMID 17174955].
APOD interacts with AZU1 (IntAct) [PMID 17174955]; BCL2L13 (IntAct/BioGRID) [PMID 32296183]; BIK (IntAct/BioGRID) [PMID 32296183]; BMP4 (BioGRID) [PMID 33961781]; BRD8 (BioGRID) [PMID 33961781]; C10orf88 (BioGRID) [PMID 33961781]; C1QTNF8 (BioGRID) [PMID 33961781]; CAPN6 (IntAct) [PMID 17174955]; CCN1 (IntAct/BioGRID) [PMID 28514442, 33961781]; CCNC (BioGRID) [PMID 33961781]; CCNF (BioGRID) [PMID 33729478]; CCP110 (IntAct) [PMID 35709258]; CD53 (IntAct/BioGRID) [PMID 32296183]; CD79A (IntAct/BioGRID) [PMID 32296183]; CDK19 (IntAct/BioGRID) [PMID 23602568]; CDK2 (BioGRID) [PMID 21319273]; CDK20 (IntAct/BioGRID) [PMID 32707033]; CDKN1B (IntAct/BioGRID) [PMID 34591612]; CDS1 (BioGRID) [PMID 33961781]; CFAP57 (BioGRID) [PMID 33961781]; CHD3 (BioGRID) [PMID 28977666]; CKMT1A (IntAct) [PMID 17174955]; CKMT1B (IntAct) [PMID 17174955]; CLASP2 (BioGRID) [PMID 33961781]; CLDN7 (IntAct/BioGRID) [PMID 32296183].
APOD interacts with CLEC10A (IntAct/BioGRID) [PMID 32296183]; COQ8A (IntAct/BioGRID) [PMID 32707033]; CPLX4 (IntAct/BioGRID) [PMID 32296183]; CREB3 (IntAct/BioGRID) [PMID 21516116, 25910212, 31515488]; CREB3L1 (IntAct/BioGRID) [PMID 32296183]; CREM (BioGRID) [PMID 35227662]; CST7 (BioGRID) [PMID 33961781]; CTSG (IntAct) [PMID 17174955]; CUL2 (IntAct/BioGRID) [PMID 21145461]; CUL4A (BioGRID) [PMID 32235678]; CXXC4 (BioGRID) [PMID 33961781]; CYP11A1 (IntAct) [PMID 17174955]; CYP19A1 (IntAct) [PMID 17174955]; CYP4F8 (BioGRID) [PMID 33961781]; DDOST (IntAct) [PMID 17174955]; DEPDC7 (BioGRID) [PMID 33961781]; DET1 (BioGRID) [PMID 33961781]; DHX57 (IntAct/BioGRID) [PMID 28514442, 33961781]; DLST (IntAct) [PMID 17174955]; DPPA4 (IntAct/BioGRID) [PMID 26186194, 28514442, 33961781]; DYRK2 (IntAct/BioGRID) [PMID 32707033]; E2F6 (IntAct/BioGRID) [PMID 27705803]; ECSIT (BioGRID) [PMID 33961781]; EFEMP1 (IntAct/BioGRID) [PMID 28514442, 33961781]; ERGIC3 (IntAct/BioGRID) [PMID 32296183].
APOD interacts with ESR1 (IntAct/BioGRID) [PMID 21182205]; ESR2 (BioGRID) [PMID 29509190]; EVI2B (IntAct/BioGRID) [PMID 32296183]; FAM209A (IntAct/BioGRID) [PMID 32296183]; FCRL1 (IntAct/BioGRID) [PMID 28514442]; FFAR2 (IntAct/BioGRID) [PMID 32296183]; FGR (IntAct/BioGRID) [PMID 32707033]; FHIP2A (IntAct) [PMID 34882091]; FKBP6 (BioGRID) [PMID 33961781]; FKBP7 (IntAct/BioGRID) [PMID 32296183]; FPR2 (IntAct/BioGRID) [PMID 32296183]; GABPA (BioGRID) [PMID 33961781]; GAPDH (IntAct) [PMID 17174955]; GARRE1 (IntAct/BioGRID) [PMID 28514442, 33961781]; GBA1 (IntAct) [PMID 17174955]; GDAP1 (IntAct/BioGRID) [PMID 32296183]; GJA8 (IntAct/BioGRID) [PMID 32296183]; GK (IntAct/BioGRID) [PMID 28514442]; GLB1 (IntAct) [PMID 17174955]; GORAB (IntAct/BioGRID) [PMID 32296183]; GPR151 (IntAct/BioGRID) [PMID 32296183]; GPR3 (IntAct/BioGRID) [PMID 28514442, 33961781]; GPR42 (IntAct/BioGRID) [PMID 32296183]; GPRC5D (BioGRID) [PMID 33961781]; GPX8 (IntAct/BioGRID) [PMID 32296183].
APOD interacts with GRIN3B (BioGRID) [PMID 33961781]; GUSB (IntAct) [PMID 17174955]; HAX1 (IntAct/BioGRID) [PMID 26186194, 28514442, 33961781]; HEXB (BioGRID) [PMID 33961781]; HSPA5 (IntAct) [PMID 17174955]; HSPD1 (IntAct) [PMID 17174955]; JUN (IntAct) [PMID 25609649]; KCNJ6 (IntAct/BioGRID) [PMID 32296183]; KCTD10 (BioGRID) [PMID 31280863]; KIR2DL3 (IntAct/BioGRID) [PMID 32296183]; LEPR (HPRD) [PMID 11344130]; LMNA (BioGRID) [PMID 24623722]; MAK (IntAct/BioGRID) [PMID 32707033]; MAOA (IntAct) [PMID 17174955]; MAPK1 (IntAct/BioGRID) [PMID 32707033]; MAZ (IntAct/BioGRID) [PMID 28514442, 33961781]; MED17 (BioGRID) [PMID 33961781]; MFF (IntAct/BioGRID) [PMID 32296183]; MGST2 (BioGRID) [PMID 33961781]; MGST3 (IntAct/BioGRID) [PMID 32296183]; MLH1 (BioGRID) [PMID 33961781]; MPO (IntAct) [PMID 17174955]; MRM1 (BioGRID) [PMID 33961781]; MTERF2 (IntAct/BioGRID) [PMID 32296183]; MTIF3 (IntAct/BioGRID) [PMID 32296183].
APOD interacts with MTMR9 (IntAct/BioGRID) [PMID 28514442]; MYO3B (IntAct/BioGRID) [PMID 32707033]; MYZAP (IntAct/BioGRID/HPRD) [PMID 16169070]; NCAPH2 (IntAct/BioGRID) [PMID 32296183]; NECTIN2 (IntAct/BioGRID) [PMID 28514442, 33961781]; NEK2 (BioGRID) [PMID 29863498]; NFAM1 (BioGRID) [PMID 33961781]; NOMO1 (BioGRID) [PMID 33961781]; NUDT3 (BioGRID) [PMID 33961781]; PCP4 (BioGRID) [PMID 33961781]; PDLIM1 (BioGRID) [PMID 33961781]; PDZK1IP1 (IntAct/BioGRID) [PMID 32296183]; PIM1 (IntAct/BioGRID) [PMID 32707033]; POLR2M (IntAct/BioGRID/HPRD) [PMID 16169070]; PPP2R5A (BioGRID) [PMID 33961781]; PRKAA2 (IntAct/BioGRID) [PMID 32707033]; PRKX (BioGRID) [PMID 33961781]; PRTN3 (IntAct) [PMID 17174955]; PTDSS1 (BioGRID) [PMID 33961781]; PTEN (BioGRID) [PMID 28675297, 29117568]; RAB29 (BioGRID) [PMID 33961781]; RANBP9 (BioGRID) [PMID 34383978]; RHBDL1 (IntAct/BioGRID) [PMID 32296183]; RNASE13 (IntAct/BioGRID) [PMID 28514442, 33961781]; RNF126 (IntAct/BioGRID) [PMID 26186194, 28514442, 33961781].
APOD interacts with RNF8 (BioGRID) [PMID 35831895]; RPE (IntAct/BioGRID) [PMID 26186194, 28514442, 33961781]; RPS19BP1 (BioGRID) [PMID 33961781]; RSBN1 (BioGRID) [PMID 33961781]; SARAF (BioGRID) [PMID 33961781]; SCARB2 (IntAct) [PMID 17174955]; SCGB1D1 (BioGRID) [PMID 33961781]; SCYL1 (BioGRID) [PMID 33961781]; SERPINE2 (IntAct/BioGRID) [PMID 28514442]; SH2D3A (BioGRID) [PMID 33961781]; SHBG (BioGRID) [PMID 15862967]; SIGLECL1 (IntAct/BioGRID) [PMID 32296183]; SINHCAF (IntAct/BioGRID) [PMID 28514442]; SLC10A6 (IntAct/BioGRID) [PMID 32296183]; SLC25A5 (IntAct) [PMID 17174955]; SLC25A6 (IntAct) [PMID 17174955]; SLC35C1 (IntAct/BioGRID) [PMID 28514442, 33961781]; SLC35C2 (IntAct/BioGRID) [PMID 32296183]; SLC8A3 (BioGRID) [PMID 33961781]; SPRTN (BioGRID) [PMID 33567341, 33961781]; SRC (IntAct/BioGRID) [PMID 32707033]; ST6GALNAC6 (BioGRID) [PMID 33961781]; ST7 (BioGRID) [PMID 33961781]; STK24 (IntAct/BioGRID) [PMID 17353931]; STS (IntAct) [PMID 17174955].
APOD interacts with STX3 (BioGRID) [PMID 33961781]; SUMF2 (IntAct/BioGRID) [PMID 26186194, 28514442, 33961781]; TBRG1 (BioGRID) [PMID 33961781]; TEFM (BioGRID) [PMID 33961781]; TEX101 (IntAct/BioGRID) [PMID 30097533]; TEX29 (IntAct/BioGRID) [PMID 32296183]; TFAP2D (BioGRID) [PMID 33961781]; TFDP1 (IntAct/BioGRID) [PMID 27705803]; TMEM237 (IntAct/BioGRID) [PMID 32296183]; TMEM31 (BioGRID) [PMID 32296183]; TMEM45B (IntAct/BioGRID) [PMID 32296183]; TMEM52B (IntAct/BioGRID) [PMID 32296183]; TMEM79 (IntAct/BioGRID) [PMID 32296183]; TOR1A (IntAct/BioGRID) [PMID 28514442, 33961781]; TPP1 (IntAct) [PMID 17174955]; TSNARE1 (IntAct/BioGRID) [PMID 28514442, 33961781]; UPK1A (BioGRID) [PMID 33961781]; VAPA (IntAct/BioGRID) [PMID 25416956, 25910212, 32296183]; VDAC1 (IntAct) [PMID 17174955]; VNN2 (IntAct/BioGRID) [PMID 28514442, 33961781]; VSIR (IntAct/BioGRID) [PMID 32296183]; ZIC1 (IntAct/BioGRID) [PMID 28514442, 33961781]; ZMYND8 (BioGRID) [PMID 33961781]; ZNF451 (BioGRID) [PMID 33961781].